Phenotype: Subarterial ventricular septal defect
Species: Homo sapiens
Database: Human Phenotype Ontology gene annotations
Description: A ventricular septal defect that lies beneath the semilunar valve(s) in the conal or outlet septum.
Identifier: HP:0011681
Synonyms: Conal ventricular septal defect; Doubly committed ventricular septal defect; Infundibular ventricular septal defect; Supracristal ventricular septal defect; Type 1 ventricular septal defect
Parent terms: is a Ventricular septal defect

Genes with this phenotype in their diseases (1):
- IDH1 (isocitrate dehydrogenase (NADP(+)) 1): Metaphyseal chondromatosis with D-2-hydroxyglutaric aciduria (ORPHA:99646, occasional)
